Organism: Homo sapiens
Source: miEAA, miRPathDB GO Biological process mature

microRNAs (38):
- hsa-let-7g-3p
- hsa-miR-1-3p
- hsa-miR-124-3p
- hsa-miR-125a-5p
- hsa-miR-126-3p
- hsa-miR-133a-3p
- hsa-miR-133b
- hsa-miR-135a-5p
- hsa-miR-142-3p
- hsa-miR-145-5p
- hsa-miR-146a-5p
- hsa-miR-155-5p
- hsa-miR-182-5p
- hsa-miR-184
- hsa-miR-199a-5p
- hsa-miR-200a-3p
- hsa-miR-200b-3p
- hsa-miR-200c-3p
- hsa-miR-203a-3p
- hsa-miR-205-5p
- hsa-miR-21-5p
- hsa-miR-214-3p
- hsa-miR-218-5p
- hsa-miR-22-3p
- hsa-miR-221-3p
- hsa-miR-27a-5p
- hsa-miR-29a-3p
- hsa-miR-29b-3p
- hsa-miR-29c-3p
- hsa-miR-335-5p
- hsa-miR-34a-5p
- hsa-miR-429
- hsa-miR-451a
- hsa-miR-495-3p
- hsa-miR-625-3p
- hsa-miR-630
- hsa-miR-663a
- hsa-miR-9-5p

microRNA set: cell adhesion
